Compounds and their targets, DrugCentral
Organism: Ascaris suum

albendazole: Tubulin (F1L005|F1L4P8|F1L5G6|F1L7U3|F1L7Y0|F1L8A5|F1LCS0; inhibitor; mechanism of action; structural)
levamisole: Nicotinic acetylcholine receptor alpha subunit (O96760; agonist; mechanism of action; ion channel)
mebendazole: Tubulin (F1L005|F1L4P8|F1L5G6|F1L7U3|F1L7Y0|F1L8A5|F1LCS0; inhibitor; mechanism of action; structural)
pyrvinium: Fumarate reductase (F1KRD8; pIC50 6.3; unclassified)
thiabendazole: Tubulin (F1L005|F1L4P8|F1L5G6|F1L7U3|F1L7Y0|F1L8A5|F1LCS0; inhibitor; mechanism of action; structural)
